Organism: Drosophila melanogaster
Source: FlyBase phenotype annotations (phenotypic class, or the anatomical structure affected)
Further genes annotated only to more specific terms: 2272

Genes whose perturbation gives this phenotype (50):
- Actn (alpha actinin): Actn<G0100> (third instar larval stage)
- adp (adipose): adp<1> PMID:38741287
- Alh (Alhambra): Alh<RV95> PMID:11165485
- Asx (Additional sex combs): Asx<xen-72-3> PMID:9136017
- babo (baboon): babo<32> PMID:9887103; babo<k07737> PMID:9887103; babo<52> PMID:9887103
- beta-Spec (beta Spectrin): β-Spec<G0198> (third instar larval stage)
- Bin1 (Bicoid interacting protein 1): Bin1<R7-18>
- Cdc7 (Cdc7 kinase): Cdc7<G0149> (third instar larval stage)
- Cdk1 (Cyclin-dependent kinase 1): Cdk1<E10> PMID:8223248; Cdk1<216A> PMID:8223248; Cdk1<B47> PMID:8223248; 5 more
- CG4287 (uncharacterized protein): CG4287<16C3>
- chico (chico): chico<1> PMID:19778508
- CrebA (Cyclic-AMP response element binding protein A): CrebA<wR84> PMID:9006079; CrebA<rR5> PMID:9006079; CrebA<wR23> PMID:9006079; 4 more
- CSN5 (COP9 signalosome subunit 5): CSN5<L4032> PMID:10531038; CSN5<2> PMID:10531038; CSN5<3> PMID:10531038
- ecd (ecdysoneless): ecd<1> PMID:6427061
- EcR (Ecdysone receptor): EcR<unspecified> PMID:9570770; EcR<214> PMID:9570770
- gbb (glass bottom boat): gbb<3> PMID:10353905; gbb<D8> PMID:9521913; gbb<2> PMID:10353905; 2 more
- gt (giant): gt<unspecified> PMID:19778508
- Hsc70-3 (Heat shock protein 70 cognate 3): Hsc70-3<G0466b> (third instar larval stage)
- jbug (jitterbug): jbug<2R-6> PMID:9136017; jbug<unspecified> PMID:9136017
- kiwi (kiwi): kiwi<unspecified> PMID:9136017; kiwi<2R-3> PMID:9136017
- l(1)G0143: l(1)G0143<G0143> (third instar larval stage)
- l(1)G0184 (lethal (1) G0184): l(1)G0184<G0184>
- l(1)G0449: l(1)G0449<G0449> (third instar larval stage)
- Lim1 (LIM homeobox 1): Lim1<E9> PMID:10534618; Lim1<E4> PMID:10534618
- Lk6 (Lk6 kinase): Lk6<2> (second instar larval stage) PMID:15649359
- ltl (larval translucida): ltl<l(3)tr-1>
- Mipp2 (Multiple inositol polyphosphate phosphatase 2): Mipp2<G0050> (third instar larval stage)
- Mmp1 (Matrix metalloproteinase 1): Mmp1<Q112stop> (third instar larval stage) PMID:12530966; Mmp1<W208stop> (third instar larval stage) PMID:12530966
- mnd (minidiscs): mnd<31> (third instar larval stage) PMID:10727855; mnd<31> (second instar larval stage) PMID:10727855; mnd<30> (third instar larval stage) PMID:10727855; 5 more
- mTor (mechanistic Target of rapamycin): mTor<ΔP> PMID:11069888; mTor<EP2353> PMID:11069888; mTor<k17004> PMID:11069888
- Myc (Myc): Myc<G0139> (third instar larval stage)
- Nct (Nicastrin): Nct<A7> PMID:11782315; Nct<J1> PMID:11782315; Nct<J2> PMID:11782315
- Pi3K92E (Phosphatidylinositol 3-kinase 92E): Pi3K92E<A> PMID:10508611
- Psn (Presenilin): Psn<S3> (third instar larval stage) PMID:10206647; Psn<K2> (third instar larval stage) PMID:10206647; Psn<B3> (third instar larval stage) PMID:10206647; 2 more
- qm (quemao): qm<L14.4> PMID:9611212
- RyR (Ryanodine receptor): RyR<16> PMID:10811919
- shot (short stop): shot<unspecified> PMID:9136017; shot<65-2> PMID:9136017
- slmb (supernumerary limbs): slmb<P245> (first instar larval stage) PMID:10781936
- slug (slug): slug<2>
- stck (steamer duck): stck<unspecified> PMID:9136017; stck<3R-17> PMID:9136017
- swa (swallow): swa<VA11> (anterior, maternal effect) PMID:11180817
- syd (sunday driver): syd<Z> PMID:11106729
- Taf8 (TBP-associated factor 8): Taf8<G0088> (third instar larval stage)
- Tb (Tubby): Tb<1>
- Tbh (Tyramine beta hydroxylase): Tbh<nM18> PMID:16452672
- Top1 (Topoisomerase 1): Top1<77> PMID:10885744
- Unc-76 (Uncoordinated 76): Unc-76<G0333> (third instar larval stage); Unc-76<G0158> (third instar larval stage); Unc-76<G0066> (third instar larval stage)
- vn (vein): vn<L6> PMID:8824589
- wls (wntless): wls<2> (maternal effect) PMID:16678095
- y (yellow): y<D1868> PMID:3123324; y<D700> PMID:3123324; y<D1265> PMID:3123324; 3 more

Phenotype: larva
Organism during the period between hatching and prepupa formation.
Identifier: FBbt:00001727
Parent terms: is a organism
Child terms with annotated genes: larval tracheal system (401); larval muscle system (266); larval circulatory system (287); larval adipose system (102); larval endocrine system (78); larval tagma (971); larval segment (683); larval imaginal tissue (706); larval digestive system (410); larval nervous system (1010); embryonic/larval optic stalk (12); larval sense organ (100); larval integumentary system (540); larval excretory system (19); larval ventral sensory cluster group (29); larval dorsal sensory cluster (6); larval lateral sensory cluster (37); larval testis (1); larval epithelial cell (45)
